Phenotype: Decreased number of sweat glands
Species: Homo sapiens
Database: Human Phenotype Ontology gene annotations
Description: The presence of fewer than normal sweat glands.
Identifier: HP:0007500
Synonyms: Decreased sweat glands; Decreased sweat pores
Parent terms: is a Abnormal sweat gland morphology

Genes with this phenotype in their diseases (2):
- KRT14 (keratin 14): Naegeli-Franceschetti-Jadassohn syndrome (ORPHA:69087, frequent)
- TP63 (tumor protein p63): Rapp-Hodgkin syndrome (OMIM:129400)
